regulation of calcium ion transport into cytosol
Rattus norvegicus, Gene Ontology annotations

Any process that modulates the rate of the directed movement of calcium ions into the cytosol of a cell. The cytosol is that part of the cytoplasm that does not contain membranous or particulate subcellular components.

Identifier: GO:0010522
Parent terms: is a regulation of cellular localization; is a regulation of biological quality; is a regulation of calcium ion transmembrane transport
Regulates: regulates calcium ion transport into cytosol
Child terms with annotated genes: negative regulation of calcium ion transport into cytosol (4); positive regulation of calcium ion transport into cytosol (17)
Aspect: biological process
Evidence codes: IEA electronic annotation; ISO sequence orthology

Genes annotated directly (1):
- Pml (PML nuclear body scaffold): involved in, IEA; ISO

Further genes annotated to more specific terms (21):
- Lhcgr (luteinizing hormone/choriogonadotropin receptor)
- Adcyap1r1 (ADCYAP receptor type I)
- Cd4 (Cd4 molecule)
- P2rx4 (purinergic receptor P2X 4)
- Tmbim6 (transmembrane BAX inhibitor motif containing 6)
- Grin1 (glutamate ionotropic receptor NMDA type subunit 1)
- Pla2g1b (phospholipase A2 group IB)
- Trpc3 (transient receptor potential cation channel, subfamily C, member 3)
- Asph (aspartate-beta-hydroxylase)
- Ffar1 (free fatty acid receptor 1)
- Bax (BCL2 associated X, apoptosis regulator)
- Oga (O-GlcNAcase)
- Cav1 (caveolin 1)
- Akap5 (A-kinase anchoring protein 5)
- Epo (erythropoietin)
- Bmp4 (bone morphogenetic protein 4)
- P2rx7 (purinergic receptor P2X 7)
- Bak1 (BCL2-antagonist/killer 1)
- Bcl2 (BCL2, apoptosis regulator)
- Calca (calcitonin-related polypeptide alpha)
- Gimap5 (GTPase, IMAP family member 5)
